Organism: Homo sapiens
Source: Human Phenotype Ontology gene annotations

Genes with this phenotype in their diseases (20):
- CDKN1B (cyclin dependent kinase inhibitor 1B): Multiple endocrine neoplasia type 1 (ORPHA:652, very rare)
- CDKN2B (cyclin dependent kinase inhibitor 2B): Multiple endocrine neoplasia type 1 (ORPHA:652, very rare)
- DLST (dihydrolipoamide S-succinyltransferase): Hereditary pheochromocytoma-paraganglioma (ORPHA:29072, occasional)
- FH (fumarate hydratase): Hereditary pheochromocytoma-paraganglioma (ORPHA:29072, occasional)
- GNAS (GNAS complex locus): Pseudohypoparathyroidism type 1A (ORPHA:79443, very rare)
- KIF1B (kinesin family member 1B): Hereditary pheochromocytoma-paraganglioma (ORPHA:29072, occasional)
- MAX (MYC associated transcriptional regulator X): Hereditary pheochromocytoma-paraganglioma (ORPHA:29072, occasional)
- MDH2 (malate dehydrogenase 2): Hereditary pheochromocytoma-paraganglioma (ORPHA:29072, occasional)
- MEN1 (menin 1): Multiple endocrine neoplasia type 1 (ORPHA:652, very rare)
- NF1 (neurofibromin 1): Hereditary pheochromocytoma-paraganglioma (ORPHA:29072, occasional)
- PRKAR1A (protein kinase cAMP-dependent type I regulatory subunit alpha): Acrodysostosis 1 with or without hormone resistance (OMIM:101800, 2/2)
- RET (ret proto-oncogene): multiple endocrine neoplasia type 2B (OMIM:162300); Hereditary pheochromocytoma-paraganglioma (ORPHA:29072, occasional); multiple endocrine neoplasia type 2A (OMIM:171400, 2/2)
- SDHA (succinate dehydrogenase complex flavoprotein subunit A): Hereditary pheochromocytoma-paraganglioma (ORPHA:29072, occasional)
- SDHAF2 (succinate dehydrogenase complex assembly factor 2): Hereditary pheochromocytoma-paraganglioma (ORPHA:29072, occasional)
- SDHB (succinate dehydrogenase complex iron sulfur subunit B): Hereditary pheochromocytoma-paraganglioma (ORPHA:29072, occasional)
- SDHC (succinate dehydrogenase complex subunit C): Hereditary pheochromocytoma-paraganglioma (ORPHA:29072, occasional)
- SDHD (succinate dehydrogenase complex subunit D): Hereditary pheochromocytoma-paraganglioma (ORPHA:29072, occasional)
- SLC25A11 (solute carrier family 25 member 11): Hereditary pheochromocytoma-paraganglioma (ORPHA:29072, occasional)
- TMEM127 (transmembrane protein 127): Hereditary pheochromocytoma-paraganglioma (ORPHA:29072, occasional)
- VHL (von Hippel-Lindau tumor suppressor): Hereditary pheochromocytoma-paraganglioma (ORPHA:29072, occasional)

Phenotype: Elevated circulating calcitonin concentration
Concentration of calcitonin, a 32-amino acid polypeptide hormone that is produced primarily by the parafollicular cells of the thyroid, in the blood circulation above the upper limit of normal.
Identifier: HP:0003528
Synonyms: Elevated calcitonin
Parent terms: is a Abnormal circulating calcitonin concentration
